Transcription factor: ELF3 (E74 like ETS transcription factor 3)
Species: Homo sapiens
Database: ChEA3 tissue library, circulatory
Content: genes co-expressed with the factor in samples of this tissue

Co-expressed genes (300):
TMEM40, BAIAP2L1, GALNT14, SFN, PLEKHG4B, MAPK8IP2, GRB7, SLCO4A1, PRSS22, WFDC2, KIRREL2, EVPL, HOXC13, TNNT1, H2AB2, EEF1A2, SYP, LBX1, COL26A1, KLC3, SPINT2, PHF21B, PDZK1IP1, NEUROG2, BRSK2,
H2AB3, WWC1, SLC48A1, POU5F1, ASPNAT, KRT8, LRRN4, CDRT15P10, LSR, RAP1GAP, MCIDAS, VSTM1, RIMKLA, ARHGEF16, CAMSAP3, FAM241B, TERT, DMKN, HNF1B, HKDC1, CLDN1, CLPSL2, PRKCZ, CITED4, MST1R,
CTSV, PDZD4, NUP210, C1QL4, MNX1, PADI2, ZIC2, GJB3, IRX2-DT, RAB19, HES6, TNFAIP2, S100A2, SACK1B, FAM169A, DBNDD2, ARHGAP8, CRYBG2, OR2B6, IFNLR1, C19orf33, MANEAL, OTX1, MISP, E2F2,
NBEAP3, DDX27, USP43, ADGRB1, UGT2B7, LARGE2, KISS1R, KRT16, CSPG5, CD70, OVOL2, EPHA10, RTN4R, UCN2, CHMP4C, HNF4G, TP73, COCH, KCTD14, WDR62, RIPPLY2, IGFL1, FBXO2, MATN4, LRRC61,
GAD1, LHX1, HORMAD1, RPS6KA1, C1QL1, AUNIP, HOXD11, HMSD, KREMEN2, LRTM2, INSM2, ENTPD2, KCNN4, PROC, NMU, RARRES2P6, RHEBL1, LLGL2, CTAGE8, HMGB2P1, RIMS3, XK, RASGEF1C, PRR5-ARHGAP8, TIMM50,
ANXA8, NOTUM, IGFL1P1, AP1M2, FAM43B, RP13-726E6.2, CCNO, CATSPERZ, MACROD2, LY6K, LAT2, SYT8, RIPK4, MAP7, ALOX12B, MT1E, MTG2, TIMM17B, MYO5B, CAPSL, AC007325.4, SETD6, NCOR1P1, RHEX, MT1JP,
NSUN5, ZBED10P, SFMBT1, PAX2, CHTOP, LCN2, TINAG, ABCA12, DSC3, NETO1, BEGAIN, ARHGEF5, BRD9, KIAA0319, SPATA33, MAD2L2, ZBED2, PADI1, TFAP2C, F8A1, TRIML1, ORC6, CNFN, CA10, WWOX,
QPRT, TMEM151A, RP11-149F8.3, KLRC3, RP1-34B20.4, SLC29A2, PSMG3, APOBEC3B, KIF2C, MYBL2, HSD17B10, TUBB4A, FAM81A, CDC42BPG, CDK5R2, GRIN2C, CDT1, KRT32, FBXL16, PQBP1, CELSR3, HOXC9, KRT18, PLPP2, RHOF,
DLX1, MT1X, TRIM7, TMEM52, DUSP9, HENMT1, FAM25A, ADORA1, RECQL4, PKMYT1, NUDT1, RBM11, IGSF3, IL22RA1, KPNA7, CYP4F29P, MT1XP1, PKP3, P2RX5, FAAP24, ENO1, BP-2171C21.4, CDK5RAP1, PSG9, KLHDC4,
TGM4, PAX8, UBE2C, TRAIP, MAP3K9, UBE2S, NELFCD, DOCK3, KHDC1L, PIMREG, BCAS4, SEPTIN14P12, LITAF, RAB11FIP4, TMEM63C, CATSPERQ, GREP1, KAAG1, SPDEF, RELB, DLX4, DNAI1, ESRP1, SLC25A26, PALM3,
FAHD2B, ZNF593, ABHD11, GPRC5C, DNAAF3, DOK7, ARHGEF39, EBI3, EGR4, SYNGR3, RP11-392E22.9, CITED1, SPIRE2, TUBB8B, ACAA2, MT2A, CELSR2, SYNGR4, RAD1, GJB7, SMIM45, TRIML2, DRC10, B4GALNT1, SURF2,
KLF14, E2F1, TLCD3B, DHDH, HUS1B, LMX1B, OTP, MLF1, PDRG1, PRKAB1, NFS1, LA16C-60H5.7, SERPINA6, ITPKA, GPRC5D, MT1F, RBFA, PLP2, ELK1, MCOLN3, CIB2, FAF1, AC013467.1, DPF1, ZMYND10
